Compound: HALAZEPAM
Species: Homo sapiens
Database: DGIdb

Targets (20):
- GABRR3 (gamma-aminobutyric acid type A receptor subunit rho3): TEND, TdgClinicalTrial
- GABRQ (gamma-aminobutyric acid type A receptor subunit theta): positive modulator; ChEMBL
- GABRP (gamma-aminobutyric acid type A receptor subunit pi): positive modulator; ChEMBL, TEND, TdgClinicalTrial
- GABRG1 (gamma-aminobutyric acid type A receptor subunit gamma1): positive modulator; ChEMBL, TEND, TdgClinicalTrial
- GABRD (gamma-aminobutyric acid type A receptor subunit delta): positive modulator; ChEMBL, TEND, TdgClinicalTrial
- GABRR2 (gamma-aminobutyric acid type A receptor subunit rho2): TEND, TdgClinicalTrial
- GABRA5 (gamma-aminobutyric acid type A receptor subunit alpha5): positive modulator; ChEMBL, TEND, TdgClinicalTrial
- GABRA4 (gamma-aminobutyric acid type A receptor subunit alpha4): positive modulator; ChEMBL
- GABRA6 (gamma-aminobutyric acid type A receptor subunit alpha6): positive modulator; ChEMBL
- GABRR1 (gamma-aminobutyric acid type A receptor subunit rho1): TEND, TdgClinicalTrial
- GABRA3 (gamma-aminobutyric acid type A receptor subunit alpha3): positive modulator; ChEMBL, TEND, TdgClinicalTrial
- GABRA2 (gamma-aminobutyric acid type A receptor subunit alpha2): positive modulator; ChEMBL, TEND, TdgClinicalTrial
- GABRB3 (gamma-aminobutyric acid type A receptor subunit beta3): positive modulator; ChEMBL, TEND, TdgClinicalTrial
- GABRE (gamma-aminobutyric acid type A receptor subunit epsilon): positive modulator; ChEMBL, TEND, TdgClinicalTrial
- GABRB1 (gamma-aminobutyric acid type A receptor subunit beta1): positive modulator; ChEMBL, TEND, TdgClinicalTrial
- GABRG2 (gamma-aminobutyric acid type A receptor subunit gamma2): positive modulator; ChEMBL, TEND, TdgClinicalTrial
- GABRB2 (gamma-aminobutyric acid type A receptor subunit beta2): positive modulator; ChEMBL, TEND, TdgClinicalTrial
- TSPO (translocator protein): TTD
- GABRG3 (gamma-aminobutyric acid type A receptor subunit gamma3): positive modulator; ChEMBL, TEND, TdgClinicalTrial
- GABRA1 (gamma-aminobutyric acid type A receptor subunit alpha1): positive modulator; ChEMBL, TEND, TdgClinicalTrial
